Compound: Mer-NF5003F
Species: Homo sapiens
Database: Probes & Drugs

Targets (5):
- ST6GAL1 (ST6 beta-galactoside alpha-2,6-sialyltransferase 1): biochemical pActivity 6.21
- FUT6 (fucosyltransferase 6): biochemical pActivity 4.68
- FUT5 (fucosyltransferase 5): biochemical pActivity 4.97
- ST3GAL3 (ST3 beta-galactoside alpha-2,3-sialyltransferase 3): biochemical pActivity 5.0
- ST3GAL1 (ST3 beta-galactoside alpha-2,3-sialyltransferase 1): biochemical pActivity 5.17
